# Increased Circulating Triglyceride Level (MP:0001552)

Organism: Mus musculus
Source: Enrichr library KOMP2 Mouse Phenotypes 2022
Set type: genes associated with a phenotype
Resource: https://www.mousephenotype.org/

Genes (110):
- Slc40a1 (solute carrier family 40 (iron-regulated transporter), member 1)
- Pax5 (paired box 5)
- Apoe (apolipoprotein E)
- Tm9sf3 (transmembrane 9 superfamily member 3)
- Zc3h12c (zinc finger CCCH type containing 12C)
- Rbm20 (RNA binding motif protein 20)
- Ipo7 (importin 7)
- Ghrhr (growth hormone releasing hormone receptor)
- Fbxl5 (F-box and leucine-rich repeat protein 5)
- Nfasc (neurofascin)
- Kif2c (kinesin family member 2C)
- Ermn (ermin, ERM-like protein)
- Syne3 (spectrin repeat containing, nuclear envelope family member 3)
- Pttg1 (pituitary tumor-transforming gene 1)
- Suv39h2 (suppressor of variegation 3-9 2)
- Cyb561 (cytochrome b-561)
- Rwdd1 (RWD domain containing 1)
- Arid3a (AT-rich interaction domain 3A)
- Pls3 (plastin 3 (T-isoform))
- Ezh2 (enhancer of zeste 2 polycomb repressive complex 2 subunit)
- Epx (eosinophil peroxidase)
- Pdgfrb (platelet derived growth factor receptor, beta polypeptide)
- Tmem237 (transmembrane protein 237)
- Pak1 (p21 (RAC1) activated kinase 1)
- Col18a1 (collagen, type XVIII, alpha 1)
- Retreg3 (reticulophagy regulator family member 3)
- Usp26 (ubiquitin specific peptidase 26)
- Apoc4 (apolipoprotein C-IV)
- Lepr (leptin receptor)
- Rras (RAS oncogene related)
- Usp46 (ubiquitin specific peptidase 46)
- Trmt10a (tRNA methyltransferase 10A)
- B2m (beta-2 microglobulin)
- Sclt1 (sodium channel and clathrin linker 1)
- Tmc1 (transmembrane channel-like gene family 1)
- Nr1h4 (nuclear receptor subfamily 1, group H, member 4)
- Msto1 (misato 1, mitochondrial distribution and morphology regulator)
- Abcg8 (ATP binding cassette subfamily G member 8)
- Elovl6 (ELOVL fatty acid elongase 6)
- Ints6l (integrator complex subunit 6 like)
- Pon3 (paraoxonase 3)
- Rnf10 (ring finger protein 10)
- Rasal3 (RAS protein activator like 3)
- Ufm1 (ubiquitin-fold modifier 1)
- Sdc2 (syndecan 2)
- Col4a5 (collagen, type IV, alpha 5)
- L3mbtl3 (L3MBTL3 histone methyl-lysine binding protein)
- Pm20d1 (peptidase M20 domain containing 1)
- Clock (clock circadian regulator)
- Nsmce1 (NSE1 homolog, SMC5-SMC6 complex component)
- Kcnj6 (potassium inwardly-rectifying channel, subfamily J, member 6)
- Kif18b (kinesin family member 18B)
- Nxn (nucleoredoxin)
- Stag1 (STAG1 cohesin complex component)
- Nisch (nischarin)
- Baat (bile acid-Coenzyme A: amino acid N-acyltransferase)
- Tsga13 (testis specific gene A13)
- Ppme1 (protein phosphatase methylesterase 1)
- Cntn3 (contactin 3)
- Col9a3 (collagen, type IX, alpha 3)
- Alad (aminolevulinate, delta-, dehydratase)
- Gnao1 (guanine nucleotide binding protein, alpha O)
- Cdc20b (cell division cycle 20B)
- Trim13 (tripartite motif-containing 13)
- Grm3 (glutamate receptor, metabotropic 3)
- Cib2 (calcium and integrin binding family member 2)
- Shld1 (shieldin complex subunit 1)
- Golph3 (golgi phosphoprotein 3)
- Atn1 (atrophin 1)
- Mims1 (mitochondrial inner membrane scaffold 1)
- Mtrf1 (mitochondrial translational release factor 1)
- Piezo2 (piezo-type mechanosensitive ion channel component 2)
- Setmar (SET domain without mariner transposase fusion)
- Ints12 (integrator complex subunit 12)
- Rcor2 (REST corepressor 2)
- Pdzd8 (PDZ domain containing 8)
- Nodal (nodal growth differentiation factor)
- Col9a2 (collagen, type IX, alpha 2)
- Nexmif (neurite extension and migration factor)
- Nrxn2 (neurexin II)
- Tpcn2 (two pore segment channel 2)
- Kctd1 (potassium channel tetramerisation domain containing 1)
- Phrf1 (PHD and ring finger domains 1)
- Raly (hnRNP-associated with lethal yellow)
- Slc39a8 (solute carrier family 39 (metal ion transporter), member 8)
- Cox8a (cytochrome c oxidase subunit 8A)
- Otc (ornithine transcarbamylase)
- Rab28 (RAB28, member RAS oncogene family)
- Gfm1 (G elongation factor, mitochondrial 1)
- Fbxo27 (F-box protein 27)
- Boc (BOC cell adhesion associated, oncogene regulated)
- Lypd3 (Ly6/Plaur domain containing 3)
- Runx1t1 (RUNX1 translocation partner 1)
- Rxrg (retinoid X receptor gamma)
- Nol4 (nucleolar protein 4)
- Adipor1 (adiponectin receptor 1)
- Cstb (cystatin B)
- Hspb6 (heat shock protein family B (small) member 6)
- Rnf4 (ring finger protein 4)
- Glg1 (golgi apparatus protein 1)
- Ccdc18 (coiled-coil domain containing 18)
- Klhl5 (kelch-like 5)
- Ccnq (cyclin Q)
- Mat2a (methionine adenosyltransferase 2A)
- Txnip (thioredoxin interacting protein)
- Usp24 (ubiquitin specific peptidase 24)
- Myo18b (myosin XVIIIb)
- Scrib (scribbled planar cell polarity)
- Tnfaip1 (tumor necrosis factor, alpha-induced protein 1 (endothelial))
- Larp6 (La ribonucleoprotein 6, translational regulator)
